Gene list: NCAM1
Species: Homo sapiens
Database: Harmonizome dataset MSigDB Cancer Gene Co-expression Modules
Description: neural cell adhesion molecule 1. This gene encodes a cell adhesion protein which is a member of the immunoglobulin superfamily. The encoded protein is involved in cell-to-cell interactions as well as cell-matrix interactions during development and differentiation. The encoded protein has been shown to be involved in development of the nervous system, and for cells involved in the expansion of T cells and dendritic cells which play an important role in immune surveillance. Alternative splicing results in multiple transcript variants. [provided by RefSeq, Jun 2011] (NCBI Entrez Gene Database, 4684)
Link: http://www.broadinstitute.org/gsea/msigdb/cards/GCM_NCAM1
Set type: co-expressed gene
Association: gene-gene associations by co-expression of genes across collections of microarray samples
Measurement: gene expression by microarray or RNA-seq

Genes (128):
NUAK1, FBXO30, MECP2, KMT5B, RABGAP1L, CSRNP2, SCARB2, CRYBG3, VPS26B, CLCN3, DCAF7, RBM4B, NCAM1, SESN3, RASA4, KAT7, C2CD5, CIPC, ZNF536, KIF1B, RALGAPA1, ERBB4, FOXO3, QSER1, PHF2,
SUFU, RBM8A, MTMR3, NAB1, TEAD1, MARCHF6, EPC2, PARP6, AMER2, NLK, ADO, WSB2, ZNF462, PAFAH1B2, BSDC1, HMG20A, ZNF566, PHC1, AHDC1, ZFAND5, ASAP2, ALS2, ZNF529, PPM1E, PTBP2,
MTMR9, SPPL3, IPO9, GSK3B, ACSL3, BRPF3, USP22, CAND1, SPAG9, SMAP1, IPO7, CORO2B, IGDCC4, ANKRD17, DMTF1, CEP170, NFIB, NGRN, DCTN4, FAM8A1, CALM1, KIF5C, DENND2A, PKNOX1, ABHD14A,
TRAK2, RBFOX2, FBXO3, EXOC5, KAT6B, SPIRE1, BEX2, UBE2E3, RABGEF1, SS18L1, TMEM237, ZFP14, KLHL42, TSPYL4, ELP1, UBE2H, REEP1, SPAST, SYNC, NFYA, CHTOP, RAN, ZBTB5, NISCH, CADM1,
PNMA8A, EIF4ENIF1, KIDINS220, CELF1, PEG3, NUDT4, PHYHIPL, NPTX1, USP19, REPS1, ZFTA, NAA30, GSTA4, ZMYM2, UBE3A, NSD2, UBE2N, CLASP2, MAP1B, GABBR2, ZNF84, CCDC82, CRNKL1, PAIP1, BTRC,
IQCK, PGRMC2, SMAD7
